# RP1-90L14.1 (long independently transcribed non-coding RNA 1611)

Organism: Homo sapiens
Source: LncTarD

Positively regulated targets (1):
- BACE2 (beta-secretase 2): Prostate cancer, transcriptional regulation, cell proliferation(+);cell invasion(+);cell migration(+); PMID 32216238
